Organism: Caenorhabditis elegans
Source: WormBase anatomy annotations

Genes expressed here (5):
- smp-1 (Sema domain-containing protein;Semaphorin-1A): uncertain, WBPaper00005258
- plx-1 (Sema domain-containing protein): WBPaper00005257; WBPaper00013415
- eff-1 (Protein kinase domain-containing protein): WBPaper00005122
- dpy-11 (Thioredoxin-related transmembrane protein 1): WBPaper00005177
- mab-20 (Semaphorin-2A): WBPaper00003939

Structure: R6_hyp
Male sensory ray 6 hypodermal cell, fuses with hypodermal syncytium
Identifier: WBbt:0004792
Parent terms: is a hyp7 precursor cell
